Organism: Homo sapiens
Source: miEAA, miRWalk GO mature

microRNAs (29):
hsa-let-7e-5p, hsa-miR-1-3p, hsa-miR-100-5p, hsa-miR-101-3p, hsa-miR-106a-5p, hsa-miR-1226-3p, hsa-miR-124-3p, hsa-miR-125b-5p, hsa-miR-128-3p, hsa-miR-155-5p, hsa-miR-16-5p, hsa-miR-17-5p, hsa-miR-197-3p, hsa-miR-20a-5p, hsa-miR-222-3p, hsa-miR-25-3p, hsa-miR-26b-5p, hsa-miR-30b-5p, hsa-miR-335-5p, hsa-miR-340-3p, hsa-miR-484, hsa-miR-505-5p, hsa-miR-615-3p, hsa-miR-7-5p, hsa-miR-877-3p,
hsa-miR-92a-3p, hsa-miR-93-5p, hsa-miR-941, hsa-miR-99a-5p

microRNA set: GO0006672 ceramide metabolic process
